Curated Gene Ontology annotations of one organism
Evidence codes: ISS sequence or structural similarity

ornithine N5-monooxygenase activity (molecular function, GO:0031172)
- SMO1 (L-ornithine N(5)-monooxygenase): enables, ISS

Organism: Gelatoporia subvermispora B
